Organism: Caenorhabditis elegans
Source: WormEnrichr library GO Cellular Component AutoRIF
Set type: genes linked to the term through PubMed papers that mention both

Genes (20):
baf-1, cec-4, his-24, hpl-1, hpl-2, hrde-1, let-858, lex-1, lin-13, lin-35, lmn-1, morc-1, myo-3, nrde-2, nrde-3, pha-4, ser-4, set-25, set-32, tam-1

Gene list: nuclear heterochromatin (GO:0005720)
